Disease: Throbbing Headache
Species: Homo sapiens
Database: DisGeNET, curated associations
UMLS: C0423618
Class: Sign or Symptom

Associated genes (5):
- CSF3 (colony stimulating factor 3): score 0.30; CTD; 1 papers
- GNRH1 (gonadotropin releasing hormone 1): score 0.30; CTD; 1 papers
- IFNA2 (interferon alpha 2): score 0.30; CTD; 1 papers
- IL6 (interleukin 6): score 0.30; CTD; 1 papers
- OXT (oxytocin/neurophysin I prepropeptide): score 0.30; CTD; 1 papers
